Compound: PD227048
Species: Homo sapiens
Database: Probes & Drugs

Targets (6):
- KMT2A (lysine methyltransferase 2A): biochemical pActivity 5.3
- CREBBP (CREB binding lysine acetyltransferase): biochemical pActivity 4.9
- RECQL (RecQ like helicase): biochemical pActivity 7.55
- MEN1 (menin 1): biochemical pActivity 5.3
- NPSR1 (neuropeptide S receptor 1): biochemical pActivity 4.8
- SMN1 (survival of motor neuron 1, telomeric): biochemical pActivity 5.95
